gastrulation
Homo sapiens, miEAA, miRPathDB GO Biological process mature

microRNAs (41):
hsa-miR-133b, hsa-miR-143-3p, hsa-let-7f-1-3p, hsa-miR-146a-5p, hsa-miR-196b-5p, hsa-miR-34a-5p, hsa-miR-200c-3p, hsa-miR-152-3p, hsa-miR-29a-3p, hsa-miR-26a-5p, hsa-miR-451a, hsa-miR-200b-3p, hsa-miR-34c-5p, hsa-miR-148a-3p, hsa-miR-892b, hsa-miR-452-5p, hsa-miR-638, hsa-miR-205-5p, hsa-miR-4666a-3p, hsa-miR-300, hsa-miR-34a-3p, hsa-miR-29c-3p, hsa-miR-18a-5p, hsa-miR-624-3p, hsa-miR-29b-3p,
hsa-miR-145-5p, hsa-miR-101-3p, hsa-miR-491-5p, hsa-miR-200a-3p, hsa-miR-186-5p, hsa-let-7a-3p, hsa-miR-744-5p, hsa-miR-206, hsa-miR-199a-5p, hsa-miR-9-5p, hsa-miR-219a-5p, hsa-let-7b-3p, hsa-miR-98-3p, hsa-miR-5003-5p, hsa-miR-203a-3p, hsa-miR-135a-5p
